cellular response to light stimulus
Xenopus tropicalis, Gene Ontology annotations

Any process that results in a change in state or activity of a cell (in terms of movement, secretion, enzyme production, gene expression, etc.) as a result of a light stimulus, electromagnetic radiation of wavelengths classified as infrared, visible or ultraviolet light.

Identifier: GO:0071482
Parent terms: is a response to light stimulus; is a cellular response to radiation
Child terms with annotated genes: cellular response to UV (11)
Aspect: biological process
Evidence codes: IBA biological aspect of ancestor

Genes annotated directly: involved in, IBA (26):
gpr21, gpr52, gpr88, LOC100489056, LOC100495677, LOC100497987, opn1lw, opn1sw, opn1sw2, opn3, opn4, opn4b, opn5, opn6a, opn7a, opn7b, opn8, opnpl [provisonal], opnpp, opnpt, rgr, rho, rrh, tmtopn2, tmtopnb,
tmtops

Further genes annotated to more specific terms (10):
- aurkb (aurora kinase B)
- cops9 (COP9 signalosome subunit 9)
- crip1 (cysteine-rich protein 1 (intestinal))
- cul4a (cullin 4A)
- ddb2 (damage-specific DNA binding protein 2)
- eif2s1 (eukaryotic translation initiation factor 2 subunit alpha)
- ercc1 (excision repair cross-complementation group 1)
- pold3 (polymerase (DNA-directed), delta 3, accessory subunit)
- rbx1 (ring-box 1, E3 ubiquitin protein ligase)
- xpa (xeroderma pigmentosum, complementation group A)
